Disease: Riddle syndrome
Species: Homo sapiens
Database: Alliance of Genome Resources disease annotations
Description: A syndrome that is characterized by increased radiosensitivity, immunodeficiency, mild motor control and learning difficulties, facial dysmorphism, and short stature, and that has material basis in homozygous or compound heterozygous mutation in the ring finger protein 168 (RNF168) gene on chromosome 3q29.
Identifier: DOID:0090113
Synonyms: radiosensitivity-immunodeficiency-dysmorphic features-learning difficulties syndrome; RIDL; RNF168 deficiency; RNF168-related condition
Parent terms: is a autosomal recessive disease; is a syndrome; is a primary immunodeficiency disease; is a learning disability; is a Craniofacial Abnormalities
Evidence codes: IAGP association of genotype and phenotype; IEA electronic annotation

Associated genes (1):
- RNF168 (ring finger protein 168): implicated via orthology, IEA based on Rnf168 (Mmu) | implicated, IAGP
